Organism: Caenorhabditis elegans
Source: Gene Ontology annotations
Aspect: molecular function
Evidence codes: IBA biological aspect of ancestor; IEA electronic annotation

Genes annotated directly (1):
- coq-5: enables, IEA; IBA

GO term: 2-methoxy-6-polyprenyl-1,4-benzoquinol methyltransferase activity
Catalysis of the reaction: a 2-methoxy-6-all-trans-polyprenyl-1,4-benzoquinol + S-adenosyl-L-methionine = a 6-methoxy-3-methyl-2-all-trans-polyprenyl-1,4-benzoquinol + S-adenosyl-L-homocysteine + H+.
Identifier: GO:0008425
Synonyms: 2-polyprenyl-6-methoxy-1,4-benzoquinone methylase activity; 2-polyprenyl-6-methoxy-1,4-benzoquinone methyltransferase activity; coenzyme Q biosynthesis methyltransferase activity; coenzyme Q biosynthetic process methyltransferase activity
Parent terms: is a C-methyltransferase activity
